Transcription factor: ZNF816 (zinc finger protein 816)
Species: Homo sapiens
Database: ChEA3 tissue library, colon
Content: genes co-expressed with the factor in samples of this tissue

Co-expressed genes (300):
ZNF845, ZNF525, RP11-15H20.8, SLC71A3P, ZNF701, IFT70B, RTL1, ZNF137P, ZNF600, MBL1P, GS1-114I9.3, ZNF28, ACVR2A, CTD-2331H12.8, ZNF550, ZNF718, PDXDC2P, ZNF761, RP11-1396O13.1, RP11-496H1.1, ZNF808, RP11-274B21.13, YTHDF3, IFT70A, OR7E126P,
R3HDML, AC068279.3, RP11-505K9.4, MRPS31P5, RP11-526A4.1, BMS1P2, RP11-574E24.3, RP11-113C12.4, PDXDC1, FKBP4P1, TSSK2, SMIM31, ST3GAL1P1, RP11-645C24.4, PARGP1, OR7E13P, CCDC175, KRT18P60, CD99P1, TRIM17, FDPSP7, AC092835.2, RP11-6B6.3, CASP8AP2, BMS1P4,
PFN1P8, RP11-1277A3.2, RNASE4, USP3, CTC-250P20.2, RP4-533D7.3, GJA9, RBMY2TP, RBMY2EP, RP11-330M2.4, PGGT1B, RP11-248C1.3, RP11-104G3.2, ZNF518A, RAB28P5, SPDYE15, ABCB1, RP11-146B14.1, EXO5, MRPS6P2, AC009120.3, RP11-98L12.2, LILRP2, COX7BP2, UHRF2P1,
TPTE2P5, OR14A2, CTXND1, OR5BK1P, HMGN2P35, ENPP7P4, CEP164P1, ADAM20P1, PTP4A1P6, ALG1L2, CTC-459F4.6, GCSHP3, RPS21P4, RP13-210D15.4, OR52H2P, DCP1A, ANOS2P, MGAM2, AC130709.1, RP11-84A14.6, GOLGA8M, RPL23AP34, HMGN2P38, CTD-2574D22.6, NBPF5P,
AC025263.3, ENPP7P2, ZNF839P1, SPDYE18, C5orf67, RP11-141C7.5, RP3-511B24.5, GPR79P, CTD-2313N18.7, HMGN2P27, HMGN2P47, DEFB109B, RP11-262H14.11, RP11-495P10.10, RP11-403I13.9, ZNF468, CSNK1A1P1, AC007875.2, DEFB131A, TRGV1, RP11-481L19.3, RP11-419C5.2, ENPP7P7, BMS1P7, ANTXRLP1,
MOXD2P, PRSS51, KRTAP5-2, RP11-23J9.7, RP11-303G3.6, RP11-157L3.6, XX-FW81066F1.2, AC016582.2, PDZK1P1, RP11-572F4.1, RP13-210D15.9, CLDN34, RP11-15B24.3, GLUD1P6, ARHGEF38, RP11-204M4.2, SPDYE1, TAS2R12P, GIMD1, CTXN2, CTD-2207L17.1, ENPP7P3, PPP1R2P1, EFL1, AC010642.2,
OR2A1, RP11-192I24.1, RP11-382B18.5, AP005242.1, UBE2L2, DASS-23B5.1, DPPA2P3, AC144568.4, CTC-295J13.3, NBPF7P, RP11-481L19.2, AC007228.8, RP11-885B4.2, DEFB109D, RP1-172N19.1, U82670.9, RP11-458D21.5, PSPC1P1, ULK4P2, PARP4P3, AC004381.8, RP11-403I13.4, RP3-465N24.5, AC131097.4, RP11-369J21.13,
RP11-690I21.3, AC090958.5, RP11-119D9.4, CR848007.2, OR5AH1P, RPL13P6, PA2G4P4, CYP4A26P, MED28P7, HSFY2, DEFB109A, GABARAPL3, RP11-214K3.25, GS1-124K5.8, PGBD4P3, RP11-433C9.3, RP11-1221G12.2, RP11-12A20.11, FAM238A, RP11-343C2.7, CALR4P, TMED11P, HMGB1P35, ACOT6, ETDB,
IFITM4P, RPSAP41, PFN1P3, UOX, CEACAM20, KRT89P, RP11-508N22.9, SPINK7, RSU1P3, PIWIL4, BP-2171C21.2, ZNF883, NKX6-2, MAL2, MRPL35P3, RP11-756A22.7, OR8T1P, RP11-727A23.8, RP11-343C2.9, LDHAL6FP, OR52V1P, GRIFIN, ANKRD18CP, RAB40AL, RP11-100G15.10,
FAM25G, NBPF11, RP11-755J8.1, NBPF1, FAM238B, HCG22, CDRT15, PARG, TRAJ53, FADD, RP11-74M13.5, AC007283.4, RP11-402G3.5, CCDC179, SULT1A3, FAM25BP, SLC25A24P1, RP11-55J15.2, CTC-527H23.1, FAM25A, PFN1P4, RP11-404P21.9, AF131215.1, PFN1P6, NPM1P43,
SCAMP1, RP11-50E11.2, TMEM139, RP11-266K4.1, RP11-64D22.5, NPM1P26, AC114737.3, RP11-474N8.9, RP11-100G15.12, AC018804.6, CLEC20A, LDHAL6B, KRT73, CSPG4P5, MIPEPP3, UBE2Q2P11, SLC6A21P, RP11-586K12.13, CCDC192, ERLEC1P1, CH17-478G19.2, PPP1R2P2, MT1CP, RP4-614O4.11, RFPL1,
RP11-403P17.5, RP11-295P9.13, AC055876.1, SEC16B, RP11-741G21.1, TTC36, TIRAP, AF011889.5, TEX12, RP11-74C1.2, AF213884.1, SIGLEC22P, PDPK2P, PFN1P10, AP002884.2, RP11-23J9.6, CPLX3, RP11-1223D19.1, NIPA2P1, NKX2-2, MISFA, SNX18P26, KLRA1P, OR13Z2P, AC005779.2
